# Androgen receptor signaling pathway(Homo sapiens)

Organism: Homo sapiens
Source: Harmonizome dataset WikiPathways Pathways
Set type: pathway

Genes (90):
CTNNB1 SP1 PSMC3IP FKBP4 RELA ROCK1 SRC KLK3 PTK2 RACK1 FLNA RHOA NR0B2 EFCAB6 RNF4 SNORD96A SMARCE1 NCOR1 KDM1A KAT2B BAG1 CCNE1 FOXO1 KAT7 PIAS1
PRDX1 CCND1 PIK3R1 GSK3B FHL2 DSTN RNF14 STUB1 SMAD4 ZNF318 CALR PIAS4 PAK6 RB1 PIAS3 CDKN1A CARM1 LIMK2 RNF6 BMF DAXX CREB1 RUNX2 JUN PIK3R2
ROCK2 EP300 HDAC1 PTEN RHOB RAD9A UBE3A CDC42 EGFR NCOR2 TLE5 AKT1 SNORD95 SIRT1 KAT5 UBE2I STAT3 PATZ1 ETV5 RAN PIAS2 AR PLPP1 CAV1 NCOA3
NCOA4 SIN3A MDM2 SUMO1 NCOA2 RLN1 TGFB1I1 CREBBP NCOA1 SMAD3 PARK7 BRCA1 NR2C2 ZMIZ1 RAC1

Link: http://www.wikipathways.org/instance/WP138_r79958
